# ADNP-related multiple congenital anomalies - intellectual disability - autism spectrum disorder

Organism: Homo sapiens
Source: GenCC gene-disease validity submissions

Genes (1):
- ADNP (activity dependent neuroprotector homeobox): definitive (autosomal dominant, ClinGen) PMID:12888219 PMID:24531329; definitive (autosomal dominant, Illumina) PMID:17222401 PMID:17878164; strong (autosomal dominant, Labcorp Genetics (formerly Invitae)) PMID:12888219 PMID:24531329; supportive (unknown, Orphanet) PMID:24531329; 2 more

Identifier: MONDO:0014379
